Organism: Caenorhabditis elegans
Source: WormEnrichr library Coexpression Predicted GO Biological Process 2018
Set type: genes predicted for the term from their co-expression with genes already linked to it

Genes (75):
act-2, apc-1, aptf-3, ari-1.4, bath-42, capg-2, cas-2, cdc-25.1, cdk-1, cec-3, cep-1, cku-70, ctf-4, cyb-2.2, drh-3, drsh-1, dscc-1, efl-1, eri-1, eri-5, F44B9.8, F52B5.2, F56F11.4, fbxl-2, fem-3,
gld-3, got-2.1, him-17, hira-1, hsr-9, htp-3, hyls-1, ify-1, inx-14, isw-1, lab-1, lag-1, lrr-1, mcm-10, mcm-4, meg-4, mre-11, nasp-2, nop-1, npp-19, orc-5, pash-1, pcn-1, pgs-1, pir-2,
plk-1, pold-1, pold-2, prps-1, rcor-1, rpa-1, rsa-1, slc-17.2, slx-1, smg-4, smn-1, snpc-1.1, spd-2, sun-1, sut-6, T16G12.6, tbg-1, tbp-1, tftc-3, tim-1, tut-2, usp-46, zfp-2, zhp-3, ztf-8

Set: mitotic recombination (GO:0006312)
